Curated Gene Ontology annotations of one organism
Evidence codes: ISS sequence or structural similarity

NADH dehydrogenase (ubiquinone) activity (molecular function, GO:0008137)
- MT-ND4L (NADH-ubiquinone oxidoreductase chain 4L): enables, ISS

mitochondrial inner membrane (cellular component, GO:0005743)
- MT-ND4L: located in, ISS
- MT-CYB (Cytochrome b): located in, ISS

respiratory chain complex I (cellular component, GO:0045271)
- MT-ND4L: part of, ISS

Organism: Urva javanica
